# optic nerve development

Organism: Homo sapiens
Source: Harmonizome dataset GO Biological Process Annotations 2015
Set type: biological process

The process whose specific outcome is the progression of the optic nerve over time, from its formation to the mature structure. The sensory optic nerve originates from the bipolar cells of the retina and conducts visual information to the brainstem. The optic nerve exits the back of the eye in the orbit, enters the optic canal, and enters the central nervous system at the optic chiasm (crossing) where the nerve fibers become the optic tract just prior to entering the hindbrain. (Gene Ontology, GO_0021554)

Genes (6):
- ATOH7 (atonal bHLH transcription factor 7)
- NAV2 (neuron navigator 2)
- KCNJ10 (potassium inwardly rectifying channel subfamily J member 10)
- TMEM126A (transmembrane protein 126A)
- PAX2 (paired box 2)
- NKX2-2 (NK2 homeobox 2)

Link: http://amigo.geneontology.org/amigo/term/GO:0021554
